Organism: Mus musculus
Source: singleCellBase
Tissue: Lung

Markers, PMID 29328912 (2):
- Itga2b (integrin alpha 2b)
- Pf4 (platelet factor 4)

Cell type: Primary Wharton, Lung
Papers: BCG Educates Hematopoietic Stem Cells to Generate Protective Innate Immunity against Tuberculosis
